Organism: Homo sapiens
Source: Harmonizome dataset GeneRIF Biological Term Annotations
Set type: biological term
Association: gene-biological term associations from literature-supported statements describing functions of genes
Measurement: association by literature curation

Genes (1363):
MIR216A, VIM, ACE2, ALAD, COQ2, WIF1, VCAM1, DRD3, HLA-G, DKK1, NPPB, RALBP1, DRD2, CCL5, DDX31, KLHL1, TNFRSF8, CALCRL, VLDLR, IGFBP3, MIR210, OCRL, GPER1, EDN2, COMMD5,
NOX1, LRRC3B, MYH9, AGMAT, GRAP, MAML1, GAS6, ALDH1A1, MMP7, MIR24-1, FH, NPR2, ADRA1D, CACNA1A, TFPI, MIR30C1, ADRA1A, CDKN2A, CCNB1, KISS1, TNFRSF17, RHOA, GLUD1, LILRB1, TIMP3,
PREP, ENTPD1, EGFL7, PDGFA, TERT, CMIP, CD244, KHDRBS1, CXCR5, KCNJ10, SLC2A9, HIC1, MIR30C2, HFE, CKS1B, CCR4, HSPB7, SKP2, CD4, CD151, SFRP1, MLH1, AQP6, RAF1, GSTM3,
SLC29A1, TNFRSF4, RCN1, ACKR3, ABCB1, FOXP1, PRKN, CLDN4, SNAI1, CYP24A1, USF2, BCL2, DCXR, JUP, PAPPA, SLC3A1, RNF111, ENPP2, NOS3, FLNA, TNFSF15, HLA-DRB1, PPP2CA, NOTCH2, NPPA,
HAVCR1, OGG1, PIDD1, APOB, CETP, EDN3, CLDN7, FTO, B2M, NOTCH4, DAG1, TFRC, PARP1, F2, MIR27A, POU5F1, FGFR3, CCN3, AGO2, PLAU, M6PR, WNT11, SIRPA, MIR182, SLIT2,
THRB, SERPINF1, CHAF1B, CD40LG, CYP11B2, PRF1, PVT1, NR5A1, AGO1, SDHD, CNP, TAGLN, VMA21, PGM1, MIR200A, XRCC1, TOP2A, MIR150, BICC1, TNFSF10, ATP6V1B1, CASP3, HSPA1B, MIR199A1, ST14,
FBP1, MACC1, PACRG, CFTR, HILPDA, SLCO2B1, IL2RG, TCF7L2, MIR184, CST3, UCN3, HSPB1, ESRP1, HEXD, PFN1, S100A1, XAF1, PHRF1, CXCR4, SFPQ, GGCX, WWOX, DNAJB8, CDH16, RUNX2,
ANLN, MME, IL1R1, FLOT2, SLC5A6, FNDC5, KLF8, MUC1, FHIT, MIR1260B, CYP1B1, ACAT2, SLC7A9, MAPK1, TP53, RAP1GAP, ITPA, MUC16, COL18A1, MIR135A2, SLC2A1, RETN, CTNNB1, SLC17A3, LPL,
WDR19, CASR, ID1, CIDEC, EPHX2, S1PR2, SERPINE1, ABCG2, CD163, F5, CDKN1B, PAK1, CCR6, TINAG, UGT1A1, MSRA, GREM1, SLC35G2, HP, RAB37, FXYD2, NDRG2, SEMG1, GNL3, ADORA2B,
BTG3, FABP7, AGTR2, RASSF1, CXCR2, APOC1, ANG, CDH1, VHL, RARB, SREBF1, TRPC4, HMOX1, COL3A1, SLC22A12, PARD3, CLEC1B, TXNIP, TNFRSF25, GALNT3, EIF2S1, CD40, STAT5B, NT5E, SLC5A2,
GHRL, AP1M2, AVPR2, BRAF, PLTP, CSF1, DEFB1, SLC13A2, GSK3A, GDF15, OSM, ERBB4, ABCC4, LAMA4, ZEB2, MIR9-2, ALB, UGT2B7, IFNG, CTLA4, CRHR2, AIFM1, HIF1A, ATR, ACY1,
CDCP1, IMPDH1, CD70, ABCC2, MMP9, ALOX5, SP1, CREB1, CADM4, ERBB3, NAGLU, CCR2, F11R, RPS6KB1, GJA1, TNC, HNF4A, VDR, NR1I2, ATP6V0A4, CFB, HRAS, CA4, EN2, MT3,
MIR10B, MIR138-1, MTOR, F2RL1, RASAL1, BMP7, KAT8, FABP4, CYP27A1, NOD2, IFNAR2, ITGAE, TTR, CDR2, MAP3K7, ADD3, CCND3, MIR196A2, MEIS1, FASLG, MAL2, ANXA3, ASS1, WNK1, IMPDH2,
GGT2P, XIAP, SPRY2, CRABP1, TAL1, TGM2, STAT6, NRP1, NOS2, UPK3A, IAPP, GATA5, C4A, RGS5, GUCA2B, CREBBP, FOXP3, BAX, MAD1L1, ARID1B, HPX, NPM1, MIR125B1, DAXX, NPHP4,
WNK3, LCK, ALPL, VPS33B, CAV1, CHGA, DLEC1, DBH, DYNC2H1, CREB3L1, PTGFR, EDNRA, APOE, CCL15, CCL21, ADAM19, PTER, TSPAN7, CFH, FLT4, MIR34B, MIR9-1, ECT2, TNFSF4, ATXN7,
DUSP2, SERPINC1, NOTCH3, KCNN4, MAP3K8, FAN1, DACH1, NF2, HLA-DQB1, LRP2, LCN2, POLR2A, PLAT, IGFBP2, ADD1, NOL3, HMGA1, ANXA4, GOLPH3, MIR378A, GPC3, EZR, MIR30A, NOX5, RBP4,
NPHS1, DMP1, SOD1, TFE3, MAGEA6, ANKRD2, WNT10A, FOXO1, TRPV5, YY1, UBE2QL1, KDM5C, CYP1A1, BMX, JAK2, CD209, NFIA, PXN, MIR499A, EFNA1, ABCC10, IFNA2, VCL, USF1, UPF3B,
TNFRSF1B, PAG1, PROM1, AIM2, PHEX, ANGPT1, VCAN, WT1, ADM2, ZEB1, HOXA11, MIRLET7C, KLK1, SDHB, CD24, PKHD1, IL21, KHK, SEMA4D, PRTN3, BCL2A1, SMAD4, BMP2, TIMP1, CD82,
SIRT3, BNIP3, GIT2, KRAS, C5AR1, PARK7, NSA2, UBIAD1, SLC22A13, MIR200B, ST3GAL4, CAV2, MIR24-2, FOXO3, FGF23, CASP8, MAGEA4, TALDO1, MIR205, TACR1, PTX3, E2F1, FBLN1, PDCD5, CNR1,
EHHADH, SFRP2, BAP1, MYC, ENPEP, SLC12A1, CASP2, CALR, MAT2A, CRTC1, CXCR1, NR3C2, MST1R, GPC1, MIR1285-1, FLOT1, AURKA, CCR5, KCNK3, TGFB1, APEX1, ATP7B, GRK4, PAX2, EZH2,
FUBP1, UBE2S, FN1, AKR1C3, MKI67, TFPI2, CLDN16, EPAS1, ADD2, MLANA, TGFBR3, SLC2A2, TWNK, UMOD, HMGN5, CD274, NDRG1, RHD, CXCL8, APOC3, MIR381, ANGPT2, SMARCB1, SLC17A1, ASGR2,
SERPINA1, FABP2, MIR126, SLC25A18, SPAG4, IL6, CXCL16, CYP2D6, KLF4, BMP1, NEU3, CLDN19, SLC9A1, NBN, NEWENTRY, MIR224, DIABLO, CCR1, AGER, SHC1, NTNG1, SLC7A5, CRP, ORAI1, BMP6,
HMGB1, RIOX2, JAK1, ACTN4, RGCC, ADORA1, MAP3K14, IL7R, MAPKAP1, MAD2L2, ESM1, HTR1A, IL1RN, SLC22A7, SLC22A2, SMARCA2, SOCS1, IL17A, EGF, MELTF, MIR9-3, MIR509-1, CD86, MIR509-2, MIR1225,
TCF3, TNFRSF1A, TLR9, HDAC1, ATF3, UBD, CHEK2, IQCB1, RPS6KA6, BMP3, AQP2, INPPL1, DPP4, MBL2, SLC7A10, HEPACAM, HSPA4, COL4A4, DHCR7, VEGFA, MAP2K3, MITF, DLC1, HIF1AN, PLAUR,
CUX1, PRKCH, EDNRB, PDGFRA, YWHAB, NOX3, APOL1, CGB3, NOTCH1, REN, NFE2L2, JAG1, UTS2, MIR122, CD28, LGALS3, PTH1R, SORT1, SIRT1, SLCO1B1, CXCR3, CYP3A5, BDKRB2, EPHA2, TTYH2,
RHCG, AGTR1, MCAM, CPM, MB, PDGFB, FERMT2, ITGB3, ANGPT4, MGP, ZFP36L1, DNASE1, CLDN8, HNF1A, CD58, SLC3A2, IL13, TWIST1, PROM2, GCLC, MT2A, SQSTM1, MSLN, PTGIR, MIR133B,
PYCARD, EPOR, THBS1, NHERF1, RXRA, SSTR2, MT4, VTN, RNLS, ENO1, SARS1, IGF2BP3, LEP, MIR27B, MIR135A1, HLA-A, MAGEA3, CDKN3, CSF1R, TNFSF13, ARAP1, FTL, SLC34A3, CD247, EGLN1,
APOA4, SERPINA3, GSK3B, PRKCE, RAP1B, ANGPTL4, GSTO2, PTPRD, SORCS1, IL15, DDC, THPO, POFUT4, MET, EGLN2, SDHC, CEBPA, EGLN3, IGFBP5, PDZK1, CFHR5, SCAI, TGFB3, CFP, APOA1,
KDM6A, ITPKC, CARD10, ROR1, NPPC, CORIN, SOX2, CBX5, SRC, STAT4, KLF6, MIR23B, MIR21, PLA2G2A, ALCAM, DLG2, FRZB, GC, S100A9, TIMP2, CTSK, ESR1, CACNA1H, EPO, IL22,
ANKRD1, CPT2, SELE, EPHA1, PRDX3, C5, CHMP1A, CASP1, KCNJ1, JUND, PLK1, UGT1A9, BAG4, GIP, PRKCD, AGTRAP, STXBP2, AR, ADRB2, STK11, SMARCAL1, CX3CR1, ZBTB16, SOSTDC1, FGF21,
SLC12A3, COL1A1, IFNL1, RARA, VKORC1, TRAP1, ADCYAP1, HLA-C, PRKCA, KIF11, KCNIP4, WFDC2, FGF1, SCARB2, HDAC2, NOX4, GLA, EPCAM, EWSR1, PRKG1, IL2, TNFAIP8, MAD2L1, CD34, AXL,
MT1G, TP63, ID2, TNFRSF13C, ZNF148, PROCR, CDC73, ERAP2, NMU, FES, CD46, BCL2L11, CIDEA, AKR1B1, WNT4, HNF1B, MIR1915, UGT2B17, CXCL9, RAN, PDPN, EP400, MAPK10, MT1A, MTHFR,
MUC3A, MAP1LC3A, COL4A3, UPK2, HOXD10, AMACR, XRCC4, AKT1, CLU, TFAP2B, CDKN1A, SMAD7, S100A8, GNAS, MIR34A, FUBP3, CD44, IL18, SOST, ALK, CACNA1G, JUNB, ILK, INHBA, MAPK8,
LDHA, TSC2, DRD1, TLR2, RET, PKP4, IL4R, HAMP, CX3CL1, HDAC3, FREM1, C3AR1, SAA@, AMBP, IL1B, CD276, FGFR2, IGFBP4, SCD, GLIS2, PTGS1, FAM107A, KIR2DL4, CD80, TLR4,
ITLN1, NCAM1, SLC4A1, AKT2, RND3, HADH, BRK1, TNF, GSR, RHBG, BCL2L1, HTRA2, TET2, PTPRZ1, FOXM1, ICAM2, GAS5, SEMA3B, PON2, ALDH2, PIN1, COL4A5, PPARG, RELA, SLC12A2,
POU2F2, CXCL13, MXI1, SOD2, STAT3, SLC22A6, LECT2, EDN1, SLC26A4, IGFBP6, RUNX3, CHTF8, MIR17, JAK3, BIRC7, SERP1, BCHE, CIBAR1, GCG, PEBP1, KDR, GGT1, ELAVL1, CASP9, LRIG1,
DIO1, PECAM1, BAD, PPP3R2, WNT5B, PDGFRB, INSR, MMP14, FOS, CAPNS1, PRSS8, INS, RARG, HAVCR2, ADIPOR1, F3, MIR217, HLA-B, PBRM1, MAPK14, SMAD6, RARRES2, OFD1, LRAT, CMTM3,
SFRP4, ICAM1, SIX1, ANXA2, MAPK7, MICA, MCL1, CADM2, C3, ATP6V1E1, SOAT1, BDKRB1, ACP5, IL10RA, MIR125B2, ACTA2, TLR3, OSMR, PKLR, GADD45G, AVP, AKT1S1, MIR451A, PLXNB1, BMPR2,
SLC34A1, SLPI, TNNI3, VWF, OIT3, S100A4, TNFSF11, DPEP1, APAF1, TMEM174, FCGR2A, ABCC1, KEAP1, FABP1, UGT1A8, TCN2, BSG, CHI3L1, CCNQ, NRP2, APOH, HJV, PTEN, EGFR, KLLN,
KITLG, SLC2A5, HPRT1, MS4A1, GH1, MSH2, CLDN1, CDC25B, CEACAM1, VTCN1, PSMB9, ACTG1, CD52, MAPK3, CD63, SLCO1B3, MIR187, AMY1A, ADRA1B, IL17F, HPSE, CCL20, CTSG, SLC41A1, ANO1,
KIF14, SLC47A1, CYP2C19, CAMP, NOS1, HMCN1, SREBF2, SLC6A19, ANOS1, FTH1, NPHS2, RNF115, CYP4F2, TRPV4, MT-TL1, NFAT5, IL37, JUN, ERAP1, MIR1233-1, IFNA1, CXCL10, TGFBR2, DDAH2, MIR708,
SLC22A8, SYT6, IL2RA, ATP5PF, SCNN1A, PAX8, CIDEB, CLEC4E, PLA2G7, C19orf48P, ATP1B1, SLCO4C1, KRT18, CD69, TGFA, ITGA8, CCN2, SERPINA5, WNK4, ST3GAL2, SLC29A4, TNFAIP3, TYMS, SETD2, GATA3,
CUBN, SOCS3, MOK, PRCC, FGFBP1, FGFR1, SERPINB7, YBX1, SIX2, HOXD11, CRLS1, RBM14, NAMPT, IKZF2, TPMT, CYBB, CACYBP, SLC7A1, IL2RB, AMOT, CA9, TBX1, PRKCZ, CSH1, MIR145,
BUB1, NFKB1, HSPA5, PRKAA1, LRP1, TNS3, MAP2K1, MIR452, ASGR1, MIR101-1, CAT, SGK1, INVS, SLC13A3, CYP27B1, CCL2, TNK2, IGF1, MIF, HNRNPUL1, SLC22A4, PRKAB1, HYOU1, CXCL5, IKZF1,
FLCN, NNMT, CCN1, VWCE, MMP1, PRL, C4B, PDIA3, HOXA5, CLCNKB, SPOP, L1CAM, SLC16A1, ADAM17, ACACB, HOTAIR, CD74, PHB1, XPO1, GZF1, MIR146A, NEK2, MIR590, MMP3, LMX1B,
CD2AP, KRT7, PLIN2, TFEB, SLC19A2, DUSP1, SLC30A8, AGT, CCR7, HCRT, DKK2, NGF, PTGS2, MMP13, GSTM1, HYAL2, TP53BP2, MAGEA9, PROC, CFLAR, GPX4, PTGDS, LIMS1, XRCC6, MIR155,
NLRP6, PIK3CA, SPARC, MPO, FCGR3B, ACSM3, P2RX7, MIR29A, OLR1, CECR2, ADM, ADA, VNN1, TXLNA, ELANE, ITGB1, CRYAB, HGF, SFTPD, ACHE, THG1L, BIRC5, GJB1, DLL4, ITGA4,
TRPM6, XRCC6P5, LEF1, COL1A2, HSD11B2, LGALS3BP, NOD1, BECN1, BMI1, SCGN, RLN1, SAV1, IGFBP1, IGF1R, KL, IL11, BSND, PKD1, TNFRSF11B, CUL3, ENPP1, IL9, CYBA, CLTRN, IL10,
SLC5A1, CYLD, IHH, MIR509-3, CYP3A4, RPS6, GSTT1, FAS, CDC14B, SNAI2, GDNF, ETS1, PTMA, SELL, GRHL2, PLA2R1, PKD2, CFI, PTHLH, JADE1, RECK, NES, APOA2, CXCL12, IFT140,
CEP290, GSTP1, ZFX, F2R, DAPK1, MAS1, PNCK, SERPINB9, PTH, FLT1, ACE, GNLY, AQP1, ADIPOQ, LDHB, PPARGC1A, NHERF2, TBXT, CD3E, HLA-E, FSCN1, NEK8, BST2, ITGAM, SLC19A3,
NAPSA, PON1, STX16, PIK3CG, NPHP1, STK39, SCNN1B, LNPEP, FGF2, TRPC1, MMP2, SLC22A11, CACNA1C, KLRK1, SLC22A5, SLC28A3, IL12A, ERBB2, CDH2, CTAG1B, FOLH1, CXCR6, PRNP, SLC12A7, FADD,
EGR1, MDM2, NKIRAS1, CDH8, NAT2, FER, CRB2, KLB, TGFB2, ITGAV, DDAH1, PDCD1, GCK, ST2, GLO1, THBD, RUVBL2, ADAMTS13, UNC5C, MEFV, VASH1, PTK2, RAC1, CCND1, TRPC6,
STAT1, SLC4A4, PTTG1, ING4, SLC6A6, OCLN, TNFSF13B, CTTN, INHA, KIT, PRKCB, POSTN, SEMA4C, CCAR2, DRD5, CLCN5, ATF2, PARVG, IL22RA1, GDF9, THRA, UGT1A6, IL4, PDK2, CR1,
ATP6AP2, CRADD, TAP2, FOXL1, SLC16A4, SDC1, ENG, S100B, BMP4, TNFRSF10B, TFAP2A, UCHL1, GFPT2, NLRP3, TNFSF12, SMAD3, SPP1, TNFRSF12A, AHSG, ARID1A, TNNT2, SPAG9, UGT1A7, PPARA, LGALS1,
FGL2, AKR1B10, TK1, LAMB2, TYMP, HBA1, XBP1, HSPA1A, SAA1, MIR106B, ABCD1, UCN, LOC647859

Gene list: renal
